3' -UTR-mediated translational regulation
Homo sapiens, Harmonizome dataset Reactome Pathways 2014

Link: http://www.reactome.org/PathwayBrowser/#/R-HSA-157279
Set type: pathway

Genes (104):
- EIF1AX (eukaryotic translation initiation factor 1A X-linked)
- EIF2S1 (eukaryotic translation initiation factor 2 subunit alpha)
- EIF2S2 (eukaryotic translation initiation factor 2 subunit beta)
- EIF2S3 (eukaryotic translation initiation factor 2 subunit gamma)
- EIF3A (eukaryotic translation initiation factor 3 subunit A)
- EIF3B (eukaryotic translation initiation factor 3 subunit B)
- EIF3C (eukaryotic translation initiation factor 3 subunit C)
- EIF3D (eukaryotic translation initiation factor 3 subunit D)
- EIF3E (eukaryotic translation initiation factor 3 subunit E)
- EIF3F (eukaryotic translation initiation factor 3 subunit F)
- EIF3G (eukaryotic translation initiation factor 3 subunit G)
- EIF3H (eukaryotic translation initiation factor 3 subunit H)
- EIF3I (eukaryotic translation initiation factor 3 subunit I)
- EIF3J (eukaryotic translation initiation factor 3 subunit J)
- EIF3K (eukaryotic translation initiation factor 3 subunit K)
- EIF4A1 (eukaryotic translation initiation factor 4A1)
- EIF4A2 (eukaryotic translation initiation factor 4A2)
- EIF4B (eukaryotic translation initiation factor 4B)
- EIF4E (eukaryotic translation initiation factor 4E)
- EIF4G1 (eukaryotic translation initiation factor 4 gamma 1)
- EIF4H (eukaryotic translation initiation factor 4H)
- FAU (FAU ubiquitin like and ribosomal protein S30 fusion)
- PABPC1 (poly(A) binding protein cytoplasmic 1)
- RPL10 (ribosomal protein L10)
- RPL10A (ribosomal protein L10a)
- RPL11 (ribosomal protein L11)
- RPL12 (ribosomal protein L12)
- RPL13 (ribosomal protein L13)
- RPL13A (ribosomal protein L13a)
- RPL14 (ribosomal protein L14)
- RPL15 (ribosomal protein L15)
- RPL17 (ribosomal protein L17)
- RPL18 (ribosomal protein L18)
- RPL18A (ribosomal protein L18a)
- RPL19 (ribosomal protein L19)
- RPL21 (ribosomal protein L21)
- RPL22 (ribosomal protein L22)
- RPL23 (ribosomal protein L23)
- RPL23A (ribosomal protein L23a)
- RPL24 (ribosomal protein L24)
- RPL26 (ribosomal protein L26)
- RPL26L1 (ribosomal protein L26 like 1)
- RPL27 (ribosomal protein L27)
- RPL27A (ribosomal protein L27a)
- RPL28 (ribosomal protein L28)
- RPL29 (ribosomal protein L29)
- RPL3 (ribosomal protein L3)
- RPL30 (ribosomal protein L30)
- RPL31 (ribosomal protein L31)
- RPL32 (ribosomal protein L32)
- RPL34 (ribosomal protein L34)
- RPL35 (ribosomal protein L35)
- RPL35A (ribosomal protein L35a)
- RPL36 (ribosomal protein L36)
- RPL36A (ribosomal protein L36a)
- RPL37 (ribosomal protein L37)
- RPL37A (ribosomal protein L37a)
- RPL38 (ribosomal protein L38)
- RPL39 (ribosomal protein L39)
- RPL3L (ribosomal protein L3 like)
- RPL4 (ribosomal protein L4)
- RPL41 (ribosomal protein L41)
- RPL5 (ribosomal protein L5)
- RPL6 (ribosomal protein L6)
- RPL7 (ribosomal protein L7)
- RPL7A (ribosomal protein L7a)
- RPL8 (ribosomal protein L8)
- RPL9 (ribosomal protein L9)
- RPLP0 (ribosomal protein lateral stalk subunit P0)
- RPLP1 (ribosomal protein lateral stalk subunit P1)
- RPLP2 (ribosomal protein lateral stalk subunit P2)
- RPS10 (ribosomal protein S10)
- RPS11 (ribosomal protein S11)
- RPS12 (ribosomal protein S12)
- RPS13 (ribosomal protein S13)
- RPS14 (ribosomal protein S14)
- RPS15 (ribosomal protein S15)
- RPS15A (ribosomal protein S15a)
- RPS16 (ribosomal protein S16)
- RPS17 (ribosomal protein S17)
- RPS18 (ribosomal protein S18)
- RPS19 (ribosomal protein S19)
- RPS2 (ribosomal protein S2)
- RPS20 (ribosomal protein S20)
- RPS21 (ribosomal protein S21)
- RPS23 (ribosomal protein S23)
- RPS24 (ribosomal protein S24)
- RPS25 (ribosomal protein S25)
- RPS26 (ribosomal protein S26)
- RPS27 (ribosomal protein S27)
- RPS27A (ribosomal protein S27a)
- RPS28 (ribosomal protein S28)
- RPS29 (ribosomal protein S29)
- RPS3 (ribosomal protein S3)
- RPS3A (ribosomal protein S3A)
- RPS4X (ribosomal protein S4 X-linked)
- RPS4Y1 (ribosomal protein S4 Y-linked 1)
- RPS5 (ribosomal protein S5)
- RPS6 (ribosomal protein S6)
- RPS7 (ribosomal protein S7)
- RPS8 (ribosomal protein S8)
- RPS9 (ribosomal protein S9)
- RPSA (ribosomal protein SA)
- UBA52 (ubiquitin A-52 residue ribosomal protein fusion product 1)
